HUG1N STOMACH
Homo sapiens, Enrichr library Cancer Cell Line Encyclopedia

Set type: genes highly expressed in a cancer cell line relative to other lines
Resource: https://portals.broadinstitute.org/ccle/home

Genes (182):
AADAC, ABHD16A, ABHD3, ADGRG7, ADH1C, ADRA2A, ADRB1, ADTRP, AGR3, AKAP14, AKR1C4, AMBRA1, ANKRD40CL, ANXA10, ARHGAP1, ATG13, ATP10B, BCL2L14, BCL2L15, BTNL3, BTNL8, C1GALT1, C4BPB, C6orf136, C6orf89,
C9orf152, CA3, CAPN5, CAPRIN1, CASC2, CCDC34, CCHCR1, CDH17, CDH23, CDX1, CES2, CFAP43, CHMP2A, CHST4, CLDN18, CLDN23, CLRN3, CNDP1, COLCA1, COMMD9, COQ5, CREB3L1, CRY2, CTSE, CYP3A5,
DGAT1, DNAI7, DQX1, EIF3M, ELP4, ERN2, ESCO1, ETFRF1, F5, FAM3D, FCGBP, FFAR4, FGF20, FMOD, FOXJ1, FUT2, FUT6, FUT9, GATC, GCN1, GIPC2, GK5, GPR22, GSTA1, GUCY2C,
H1-1, HARBI1, HOXA13, IHH, IL33, IMMP1L, KANSL1L, KBTBD4, KCNE3, KCNK5, KRAS, LCOR, LGALS4, LIN7C, LOC100129463, LOC100289255, LOC100505730, LOC100505933, LOC100505989, LOC100506016, LOC100506497, LOC100652843, LOC201651, LOC255411, LOC388942,
LOC440993, LOC93432, LRRC31, LRRC66, MAP3K13, METTL15, MGC2752, MIB1, MRPS18A, MUC13, MUC17, MUC5AC, MUC5B, MUC6, MYNN, NOXO1, NPY, NR0B2, PDHX, PEX16, PGC, PHC3, PIGR, PKDCC, PLA2G7,
POF1B, POLR1C, PPP1R11, PPP1R14D, PPP1R1B, PSORS1C1, PSORS1C3, PTPRH, RBBP8, REG4, RIOK3, RNF10, RNF39, RSPH1, SACK1E, SEMA4G, SEMG1, SEMG2, SFTA2, SH3GL2, SLC13A3, SLC28A3, SLC35C1, SLC35D3, SLC44A4,
SLC45A4, SLC6A20, SPDEF, SPTSSB, SS18, STX19, SULT1C2, SWI5, TFF1, TFF2, TM4SF20, TMC5, TMPRSS2, TPRXL, TRABD2A, TRAF6, TRIAP1, TRIM15, TRIM31, UBE2M, UBR2, UGT1A8, UNC119B, VPS52, VRK3,
VSIG2, XK, ZBTB45, ZG16B, ZMYND12, ZNF408, ZNF880
